Set: Congenital ichthyosis
Species: Homo sapiens
Database: Enrichr library DisGeNET
Set type: genes associated with a disease
Resource: https://www.disgenet.org

Genes (53):
F13B, MBTPS2, CSTA, ERVW-1, AP1S1, F13A1, TGM5, GTF2H5, CLDN7, SNAP29, SDR9C7, CERS3, SULT2B1, TGM1, ABCA3, KRT10, ALOXE3, LBR, LIPN, FMR1, HSD17B6, CLDN1, SPINK5, GBA1, CYP4F22,
ALDH3A2, STS, ELOVL4, AMY2B, PNPLA2, ST14, GATA3, PNPLA6, ALOX12B, SLC27A1, ABCA12, GJB2, TXNRD1, ERVK-6, SERPINA13P, FLG, LOX, SLC27A4, PNPLA1, CST6, LORICRIN, ANOS1, ABHD5, NIPAL4, SGCG,
VPS33B, DMD, CASP14
